Disease: severe hemophilia B
Species: Homo sapiens
Database: GenCC gene-disease validity submissions
Identifier: MONDO:0015715

Genes (1):
- F9 (coagulation factor IX): supportive (x-linked, Orphanet)
